Organism: Xenopus tropicalis
Source: Gene Ontology annotations
Aspect: molecular function
Evidence codes: IBA biological aspect of ancestor; IEA electronic annotation

Genes annotated directly (1):
- ppcs (phosphopantothenoylcysteine synthetase): enables, IEA; IBA

GO term: phosphopantothenate--cysteine ligase activity
Catalysis of the reaction: CTP + (R)-4'-phosphopantothenate + L-cysteine = CMP + diphosphate + (R)-4'-phosphopantothenoyl-L-cysteine. Cysteine can be replaced by some of its derivatives.
Identifier: GO:0004632
Synonyms: phosphopantothenate-cysteine ligase activity; phosphopantothenoylcysteine synthetase activity
Parent terms: is a acid-amino acid ligase activity
